Organism: Homo sapiens
Source: DSigDB
Evidence: PubChem bioassay activity

Targets (2):
- AR (androgen receptor): Potency 16.7149 uM
- CYP19A1 (cytochrome P450 family 19 subfamily A member 1): Potency 16.7149 uM

Compound: Bromocresol green
